# RWD domain

Organism: Homo sapiens
Source: Harmonizome dataset InterPro Predicted Protein Domain Annotations
Set type: protein domain
Association: protein-protein domain associations by sequence similarity to domain signatures
Measurement: association by computational motif search

Genes (12):
RNF14, RWDD2B, RWDD2A, RWDD3, WDR59, RWDD4, EIF2AK4, UBE2Q2, IMPACT, DHX57, RNF25, RWDD1

Link: https://www.ebi.ac.uk/interpro/entry/IPR006575
